P2RX7
Homo sapiens, miEAA, miRTarBase mature

microRNAs (38):
hsa-miR-1200, hsa-miR-125a-3p, hsa-miR-130b-5p, hsa-miR-1324, hsa-miR-146a-3p, hsa-miR-150-5p, hsa-miR-186-3p, hsa-miR-186-5p, hsa-miR-216b-5p, hsa-miR-218-1-3p, hsa-miR-301a-5p, hsa-miR-301b-5p, hsa-miR-3167, hsa-miR-3191-5p, hsa-miR-378a-5p, hsa-miR-3921, hsa-miR-3934-5p, hsa-miR-4312, hsa-miR-4324, hsa-miR-4524b-3p, hsa-miR-4653-5p, hsa-miR-4682, hsa-miR-4753-3p, hsa-miR-4768-5p, hsa-miR-520g-3p,
hsa-miR-520h, hsa-miR-544b, hsa-miR-627-3p, hsa-miR-640, hsa-miR-6778-3p, hsa-miR-6790-3p, hsa-miR-6809-3p, hsa-miR-6821-3p, hsa-miR-6833-3p, hsa-miR-6880-3p, hsa-miR-764, hsa-miR-876-5p, hsa-miR-9-3p
